GOBP_NEGATIVE_REGULATION_OF_CALCINEURIN_MEDIATED_SIGNALING
Homo sapiens, MSigDB 2026.2.Hs, GO biological process

negative regulation of calcineurin-mediated signaling

Exact source: GO:0106057

Members (12):
- HOMER2 (homer scaffold protein 2)
- RCAN1 (regulator of calcineurin 1)
- ATP2B4 (ATPase plasma membrane Ca2+ transporting 4)
- HOMER3 (homer scaffold protein 3)
- MYOZ2 (myozenin 2)
- DYRK2 (dual specificity tyrosine phosphorylation regulated kinase 2)
- ACTN3 (actinin alpha 3)
- GSK3B (glycogen synthase kinase 3 beta)
- PRNP (prion protein (Kanno blood group))
- CHP1 (calcineurin like EF-hand protein 1)
- MYOZ1 (myozenin 1)
- FHL2 (four and a half LIM domains 2)
